# retinoic acid biosynthetic process

Organism: Xenopus laevis
Source: Gene Ontology annotations
Aspect: biological process
Evidence codes: EXP inferred from experiment; IEA electronic annotation; IMP mutant phenotype; TAS traceable author statement

The chemical reactions and pathways resulting in the biosynthesis of retinoic acid, one of the three components that makes up vitamin A.

Genes annotated directly (5):
- aldh1a2.L (aldehyde dehydrogenase 1 family member A2 L homeolog): acts upstream of or within, TAS PMID:35372345 | involved in, TAS PMID:35372345
- aldh1a3.L (aldehyde dehydrogenase 1 family member A3 L homeolog): acts upstream of or within, EXP PMID:35372345; TAS PMID:35372345; IEA | acts upstream of or within positive effect, IMP PMID:35372345; IMP (occurs in prechordal mesoderm) PMID:35372345; IMP (occurs in dorsal marginal zone) PMID:35372345 | involved in, EXP (occurs in dorsal marginal zone) PMID:35372345; TAS (occurs in dorsal marginal zone) PMID:35372345
- aldh1a3.S (aldehyde dehydrogenase 1 family member A3 S homeolog): acts upstream of or within, IEA
- rbp1.L (retinol binding protein 1 L homeolog): acts upstream of or within, IEA
- rbp1.S (retinol binding protein 1 S homeolog): acts upstream of or within, IEA

Identifier: GO:0002138
Synonyms: retinoic acid anabolic process; retinoic acid biosynthesis
Parent terms: is a diterpenoid biosynthetic process; is a retinoic acid metabolic process; is a monocarboxylic acid biosynthetic process
